Egr4 (early growth response 4)
Mus musculus, TFLink, small-scale evidence

Targets (2):
- Nfkb1 (nuclear factor of kappa light polypeptide gene enhancer in B cells 1, p105): inferred by curator [TRRUST]; PMID 16014385, 29087512
- Slc12a5 (solute carrier family 12, member 5): inferred by curator [TRRUST]; PMID 17192429, 21837281, 29087512
